Organism: Homo sapiens
Source: ChEA3, Enrichr query co-occurrence library
Content: the 300 genes that most often appear with the factor in gene lists submitted for enrichment analysis

Co-occurring genes (299):
BHLHE40, ITM2C, FOS, PTP4A3, EGR1, NCOA3, ID2, PXDN, TXNIP, HOOK2, ABCA1, DDIT4, BCL6, MAFB, CEBPD, PIK3IP1, DUSP12, CDKN1A, ID3, RGS2, GSN, GDF15, CHST15, TSC22D3, NDRG1,
KLF4, YPEL3, BCL3, GC, LRIG1, HSPB1, DLEC1, SELENOP, IGFBP5, TGFBI, BTG2, DDR2, SGK1, SERPINB8, THBS1, SMIM29, JUNB, CYP1B1, PKN1, GBP2, AURKB, ID1, GAS6, CTDSP2, JUN,
DHRS3, CELSR1, TNS3, GPRC5C, ZFP36, CXCL10, TNFAIP2, DUSP6, TLE2, CKB, AHNAK, ADM, KLF2, CITED2, SIRPA, MXD4, SORL1, CDKN1C, LGALS1, IER3, SLC38A1, JUP, EFNA1, MAF, FCGRT,
MGLL, IRF7, RHOB, TINAGL1, IFITM3, HMOX1, RHOU, SULF2, SLC43A2, BMF, CEBPA, FZD2, CRIP2, VCAN, IFIT3, CXCR4, S100A6, CXXC5, FADS1, PLPPR3, YPEL2, ACTA2, GRN, PRNP, GLUL,
SELENBP1, KLF9, TIMP2, PCDHB16, ARL4C, TGM2, KLHL24, SLC40A1, APOE, CCND1, SOCS3, TNS1, S100A4, RRAS, TIMP3, CA2, H1-2, LFNG, SERPINE2, ZFP36L1, CD74, ISG15, NFKBIZ, HHAT, KCTD12,
MXD1, GADD45G, ABCG1, ISG20, ARID5B, MLF2, CRISPLD2, FBXO32, GATD3, IRF1, ALDH2, PHLDA1, BTG1, NREP, NR4A1, VSIG2, TRAF3, DPYSL2, CSTB, ADAMTSL4, C1D, SLC16A3, ATP1B1, FGFR3, S1PR1,
PLXND1, KLF6, HECA, GLIPR2, BASP1, SEMA4A, GADD45B, IRS2, IGFBP3, ATF3, TNFSF10, IL13RA1, MRTFA, IFITM1, LGALS3BP, RNF144B, FOSL2, CXCL12, CCND2, EMP1, PMEPA1, NOTCH1, NRP1, CTSH, VEGFA,
FANCA, NFKBIA, PLXDC2, MARCKS, SLC2A3, MT2A, SOCS2, ZBTB20, PDE4B, ICAM1, SATB1, IFIT2, CD44, PRSS23, LGALS3, IGFBP4, EPAS1, CD14, G0S2, RAB31, CEBPB, NINJ1, HFE, RAP1GAP, ANGPTL4,
DDAH2, IFI27, CD82, CAMK2N1, HOOK1, PLAUR, CAV1, NIBAN1, SMAD3, VAV3, DNPEP, VIM, LHFPL2, BLVRB, SLC2A1, COL5A1, MEF2C, ALCAM, MTSS1, GADD45A, ADGRG1, ETS1, EPHX1, SMAD6, PXMP2,
MYLIP, CLU, FN1, TGFB2, HOPX, EFNA2, SORT1, SEMA3C, ZFP36L2, GABARAPL1, EGR2, PALM, NOTCH3, TM7SF2, ZYX, ANK1, PLPP3, COL18A1, ST6GAL1, CHEK2, TIMP1, PDPK1, ELOVL6, COL1A1, PBX1,
PINK1, NUPR1, BST2, CNRIP1, CCNG2, FZD9, TSC22D1, TNFAIP3, CD68, SOX4, SERPINH1, IFIT1, S100A9, RIN2, LMO2, CCN1, SEMA3F, ABCC3, DUSP5, NR4A2, UNC5B, RSAD2, SYNPO, PTGS1, IRF9,
UCP2, JAG1, DUSP4, TUBB2A, LITAF, STARD10, FGFR1, HYAL1, SMAD7, PRKCSH, CCN2, SLC7A8, GASK1B, ANPEP, SPARC, CCL2, NEURL1, HBEGF, S100A8, TENT5C, HTRA1, TAGLN, PYGL, C3

Transcription factor: ZNF467 (zinc finger protein 467)
